Gene list: TG(20:3n6/16:0/22:2(13Z,16Z))
Species: Homo sapiens
Database: Harmonizome dataset HMDB Metabolites of Enzymes
Link: http://www.hmdb.ca/metabolites/HMDB53679
Set type: metabolite
Association: protein-metabolite associations by manual literature curation
Measurement: association by literature curation

Genes (34):
- PNLIP (pancreatic lipase)
- MTTP (microsomal triglyceride transfer protein)
- LPL (lipoprotein lipase)
- PNPLA3 (patatin like domain 3, 1-acylglycerol-3-phosphate O-acyltransferase)
- MGLL (monoglyceride lipase)
- P4HB (prolyl 4-hydroxylase subunit beta)
- CPT1B (carnitine palmitoyltransferase 1B)
- LIPG (lipase G, endothelial type)
- PNLIPRP1 (pancreatic lipase related protein 1)
- LIPE (lipase E, hormone sensitive type)
- CPT1A (carnitine palmitoyltransferase 1A)
- LIPA (lipase A, lysosomal acid type)
- APOA5 (apolipoprotein A5)
- APOA1 (apolipoprotein A1)
- PNPLA4 (patatin like domain 4, phospholipase and triacylglycerol lipase)
- PNLIPRP2 (pancreatic lipase related protein 2 (gene/pseudogene))
- CPT2 (carnitine palmitoyltransferase 2)
- CD36 (CD36 molecule (CD36 blood group))
- APOA4 (apolipoprotein A4)
- APOC3 (apolipoprotein C3)
- CES1 (carboxylesterase 1)
- DGAT2 (diacylglycerol O-acyltransferase 2)
- DGAT1 (diacylglycerol O-acyltransferase 1)
- APOE (apolipoprotein E)
- LIPC (lipase C, hepatic type)
- PLB1 (phospholipase B1)
- APOB (apolipoprotein B)
- SLC27A1 (solute carrier family 27 member 1)
- CEL (carboxyl ester lipase)
- MOGAT2 (monoacylglycerol O-acyltransferase 2)
- MOGAT1 (monoacylglycerol O-acyltransferase 1)
- LIPF (lipase F, gastric type)
- MOGAT3 (monoacylglycerol O-acyltransferase 3)
- CETP (cholesteryl ester transfer protein)
